Disease: Naxos disease
Species: Danio rerio
Database: Alliance of Genome Resources disease annotations
Description: A nonepidermolytic palmoplantar keratoderma that is characterized by palmoplantar keratoderma, woolly hair and arrhythmogenic right ventricular cardiomyopathy and that has material basis in homozygous mutation in the plakoglobin gene on chromosome 17q21.
Identifier: DOID:0080551
Synonyms: arrhythmogenic right ventricular cardiomyopathy with skin, hair, and nail abnormalities; keratosis palmoplantaris with arrhythmogenic cardiomyopathy; Mal de Naxos; NXD; palmoplantar keratoderma with arrhythmogenic right ventricular cardiomyopathy and woolly hair; woolly hair, palmoplantar keratoderma, and cardiac abnormalities
Parent terms: is a nonepidermolytic palmoplantar keratoderma; is a arrhythmogenic right ventricular cardiomyopathy; is a hair disease
Child terms with annotated genes: Carvajal syndrome (2)
Evidence codes: IEA electronic annotation

Associated genes (2):
- jupb (junction plakoglobin b): implicated via orthology, IEA based on JUP (Hsa)
- jupa (junction plakoglobin a): implicated via orthology, IEA based on JUP (Hsa)

Further genes annotated to more specific terms (2):
- dspa (desmoplakin a)
- dspb (desmoplakin b)
